# determination of dorsal identity

Organism: Homo sapiens
Source: Gene Ontology annotations
Aspect: biological process
Evidence codes: IEA electronic annotation; IMP mutant phenotype; ISS sequence or structural similarity

Determination of the identity of part of an organism or organ where those parts are of the type that occur in the dorsal region. Identity is considered to be the aggregate of characteristics by which a structure is recognized.

Genes annotated directly (5):
- NBL1 (NBL1, DAN family BMP antagonist): involved in, ISS; IEA
- GREM2 (gremlin 2, DAN family BMP antagonist): involved in, IEA
- WNT8B (Wnt family member 8B): involved in, ISS PMID:7635061
- GREM1 (gremlin 1, DAN family BMP antagonist): involved in, IMP PMID:9660951
- CER1 (cerberus 1, DAN family BMP antagonist): involved in, IMP PMID:9660951

Identifier: GO:0048263
Parent terms: is a dorsal/ventral pattern formation; part of determination of dorsal/ventral asymmetry
